# PMC10002621-media-3.xlsx-NON Ub HS Proteins CT infect-Unnamed 2 MAP3K14

Organism: Homo sapiens
Source: Enrichr library Rummagene kinases
Set type: gene sets mined from supplementary tables of open-access papers
Resource: https://rummagene.com/

Genes (48):
- VARS1 (valyl-tRNA synthetase 1)
- MTCH1 (mitochondrial carrier 1)
- STT3B (STT3 oligosaccharyltransferase complex catalytic subunit B)
- GLT8D2 (glycosyltransferase 8 domain containing 2)
- NMNAT1 (nicotinamide nucleotide adenylyltransferase 1)
- LPGAT1 (lysophosphatidylglycerol acyltransferase 1)
- GTF2I (general transcription factor IIi)
- SRSF8 (serine and arginine rich splicing factor 8)
- DDX39B (DExD-box helicase 39B)
- YIPF3 (Yip1 domain family member 3)
- GDF15 (growth differentiation factor 15)
- IGSF10 (immunoglobulin superfamily member 10)
- DDX10 (DEAD-box helicase 10)
- EPB41L2 (erythrocyte membrane protein band 4.1 like 2)
- COPS2 (COP9 signalosome subunit 2)
- ATP5PB (ATP synthase peripheral stalk-membrane subunit b)
- SLC20A1 (solute carrier family 20 member 1)
- RNF24 (ring finger protein 24)
- ALG5 (ALG5 dolichyl-phosphate beta-glucosyltransferase)
- PPP2R1A (protein phosphatase 2 scaffold subunit Aalpha)
- SLC39A6 (solute carrier family 39 member 6)
- MRPL47 (mitochondrial ribosomal protein L47)
- PTGES2 (prostaglandin E synthase 2)
- SEC11A (SEC11 homolog A, signal peptidase complex subunit)
- ACTR3 (actin related protein 3)
- RTN4 (reticulon 4)
- RHBDD1 (rhomboid domain containing 1)
- SPTBN1 (spectrin beta, non-erythrocytic 1)
- MAK16 (MAK16 homolog)
- DEGS1 (delta 4-desaturase, sphingolipid 1)
- MYOF (myoferlin)
- PTPRF (protein tyrosine phosphatase receptor type F)
- RMDN3 (regulator of microtubule dynamics 3)
- TASOR (transcription activation suppressor)
- ATAD1 (ATPase family AAA domain containing 1)
- PRP4K (pre-mRNA processing factor kinase PRP4K)
- PUM3 (pumilio RNA binding family member 3)
- PIP5K1A (phosphatidylinositol-4-phosphate 5-kinase type 1 alpha)
- ECI2 (enoyl-CoA delta isomerase 2)
- COPS6 (COP9 signalosome subunit 6)
- SLC30A6 (solute carrier family 30 member 6)
- THOC6 (THO complex subunit 6)
- LDB1 (LIM domain binding 1)
- LMF2 (lipase maturation factor 2)
- GEMIN2 (gem nuclear organelle associated protein 2)
- MICU1 (mitochondrial calcium uptake 1)
- PLOD1 (procollagen-lysine,2-oxoglutarate 5-dioxygenase 1)
- OCIAD2 (OCIA domain containing 2)

Study: PMC10002621
